Gene list: ERBB2
Organism: Homo sapiens
Source: Harmonizome dataset KEA Substrates of Kinases
Set type: kinase
Association: substrate-kinase associations from low-throughput or high-throughput phosphoproteomics data
Measurement: association by data aggregation
erb-b2 receptor tyrosine kinase 2. This gene encodes a member of the epidermal growth factor (EGF) receptor family of receptor tyrosine kinases. This protein has no ligand binding domain of its own and therefore cannot bind growth factors. However, it does bind tightly to other ligand-bound EGF receptor family members to form a heterodimer, stabilizing ligand binding and enhancing kinase-mediated activation of downstream signalling pathways, such as those involving mitogen-activated protein kinase and phosphatidylinositol-3 kinase. Allelic variations at amino acid positions 654 and 655 of isoform a (positions 624 and 625 of isoform b) have been reported, with the most common allele, Ile654/Ile655, shown here. Amplification and/or overexpression of this gene has been reported in numerous cancers, including breast and ovarian tumors. Alternative splicing results in several additional transcript variants, some encoding different isoforms and others that have not been fully characterized. [provided by RefSeq, Jul 2008] (NCBI Entrez Gene Database, 2064)
Link: http://www.ncbi.nlm.nih.gov/gene/2064

Genes (25):
CDK1 CTNNB1 DLG2 DLG3 DLG4 DOCK7 EGFR EPB41 EPHB2 ERBB2 ERBB3 FYB1 GDF15 IRS2 NTRK1 PDLIM1 PIK3C2A PIK3CA PLXNB1 PTPRE RAB7A SEC24B SH2D5 SNTA1 TSC2
